# 12531789-TableS1b

Organism: Homo sapiens
Source: Harmonizome dataset GeneSigDB Published Gene Signatures
Set type: PubMedID
Association: gene-PubMedID associations by PubMedID of publication reporting gene signature
Measurement: association by data aggregation

Genes (57):
ALDH5A1 BCAR3 BCL11A BIRC3 BLNK BTG2 CAPG CCDC6 CD19 CD22 CD40 CD52 CD72 CD79A CD79B CTSH CXCR5 DBI DEK ETS1 FADS3 GATM GPX7 GSTP1 HLA-DMA
HLA-DMB HLA-DQB1 ID3 IGHV5-78 IRAG2 IRF8 MAPRE2 MMD MS4A1 MSL3 NCF4 PAWR PKIG POU2F2 PTPN6 RASSF2 RIPOR2 SCRN1 SEL1L3 SH3BP5 SIT1 SPIB ST6GAL1 STX7 SWAP70
SYPL1 TAPBPL TLE5 TMEM131L TRAF5 VNN2 ZHX2

Study: PMID:12531789
Link: http://genesigdb.org/genesigdb/signaturedetail.jsp?signatureId=12531789-TableS1b
